Caulobacter vibrioides: curated Gene Ontology annotations
Source: UniProt-GOA
Evidence codes: IPI physical interaction

protein binding (molecular function, GO:0005515)
- divK (Response regulatory domain-containing protein): enables, IPI with UniProtKB:P37894 PMID:16176121; enables, IPI with UniProtKB:Q03228 PMID:16176121; enables, IPI with UniProtKB:P37894 PMID:18455986
